Organism: Mus musculus (genes given as human orthologs)
Source: Harmonizome dataset MPO Gene-Phenotype Associations
Set type: phenotype
Association: gene-phenotype associations from phenotyping studies of knockout mice
Measurement: association by various assays depending on phenotype

Genes (19):
CCDC39, CFC1, DAW1, DNAAF2, DNAAF4, DNAH11, DNAH5, FOXJ1, IFT122, INVS, MBD4, MEGF8, ODAD2, PKD1L1, PKD2, TBC1D32, TCTN2, TMEM67, ZIC3

Gene set: right-sided stomach
stomach is present on the right side of the body instead of the left (Mammalian Phenotype Ontology, MP_0010808)
Link: http://www.informatics.jax.org/searches/Phat.cgi?id=MP:0010808
